# adenylyltransferase activity (GO:0070566)

Organism: Saccharomyces cerevisiae
Source: YeastEnrichr library GO Molecular Function 2018
Set type: genes annotated to a Gene Ontology molecular function

Genes (13):
- AIR1 (TRAMP complex RNA-binding subunit)
- AIR2 (TRAMP complex RNA-binding subunit)
- CAB4 (putative pantetheine-phosphate adenylyltransferase)
- CCA1 (tRNA adenylyltransferase)
- FAD1 (FMN adenylyltransferase)
- HNT3 (DNA 5'-adenosine monophosphate hydrolase)
- NMA1 (nicotinamide-nucleotide adenylyltransferase NMA1)
- NMA2 (nicotinamide-nucleotide adenylyltransferase NMA2)
- PAP1 (polynucleotide adenylyltransferase PAP1)
- PAP2 (non-canonical poly(A) polymerase PAP2)
- POF1 (nicotinamide-nucleotide adenylyltransferase)
- TRF5 (non-canonical poly(A) polymerase TRF5)
- UBA4 (Uba4p)
